Organism: Mus musculus
Source: Gene Ontology annotations
Aspect: molecular function
Evidence codes: IEA electronic annotation; ISO sequence orthology; ISS sequence or structural similarity

Genes annotated directly (7):
- Ackr1: enables, IEA
- Ackr3: enables, IEA
- Ackr4: enables, IEA
- Cxcr3: enables, IEA; ISO
- Fgf2 (fibroblast growth factor 2): enables, IEA; ISO
- Pdpn (podoplanin): enables, ISO
- Plp2 (proteolipid protein 2): enables, ISS; ISO

Further genes annotated to more specific terms (28):
Itgb1, Ccr1, Ackr2, Ccr8, Ackr5, Cxcr1, Cxcr2, Xcr1, Ccr3, Ccr5, Itga4, Cxcr6, Ccr7, Ccr9, Cx3cr1, Ccr2, Ccr10, Itgav, Zfp36, A2m, Ccr1l1, Cxcr5, Ccrl2, Itgb3, Cxcr4,
Hmgb1, Ccr6, Ccr4

GO term: chemokine binding
Binding to a chemokine. Chemokines are a family of small chemotactic cytokines; their name is derived from their ability to induce directed chemotaxis in nearby responsive cells. All chemokines possess a number of conserved cysteine residues involved in intramolecular disulfide bond formation. Some chemokines are considered pro-inflammatory and can be induced during an immune response to recruit cells of the immune system to a site of infection, while others are considered homeostatic and are involved in controlling the migration of cells during normal processes of tissue maintenance or development. Chemokines are found in all vertebrates, some viruses and some bacteria.
Identifier: GO:0019956
Parent terms: is a cytokine binding
Child terms with annotated genes: C-C chemokine binding (26); C-X-C chemokine binding (8); C-X3-C chemokine binding (5)
